Set: ethmoid nucleus
Species: Mus musculus
Database: Enrichr library Allen Brain Atlas
Set type: genes expressed above or below the brain average in a brain structure
Resource: http://www.brain-map.org/

Up-regulated or higher (301):
Tcf7l2, Ankrd33, Septin10, Ybey, Zswim2, Tbck, Adamts19, Tecta, Zic5, Drd3, Wnt4, Rbms1, Zdhhc22, Gtsf1, C1ql4, Trim39, Ptpn4, Xylt2, Hs6st1, Fam20c, Pkdrej, Akap13, Pakap, Irag1, Nrl,
Hrh3, Ctnnd1, Ncapg, Morn5, Fryl, Syt7, Ywhah, Arsj, Fabp4, Rgs16, Abhd12b, Tmprss3, Samd5, Gabra4, Foxh1, Abca9, Sash1, Efna4, Trip13, Zcchc7, Ptger3, Tsga13, Bpifa1, Aknad1, Chst2,
Ero1b, Lef1, Adgrf5, Socs6, Hes3, CXORF65, Secisbp2l, Fabp1, Pstpip1, Cdyl, Ppie, Nphs1, Chml, Slc7a13, Vps50, Rhobtb3, Ppp2r5d, Trim65, Rcsd1, Kcnc2, Nup37, Lrrtm1, Mical2, Slitrk6, Slc26a3,
Ift57, Plekhg1, Taf1, Nin, Lypd6, Cldn22, St3gal4, Cacna1c, Arl5c, Tspan14, Setd7, Stag3, Osbpl3, Gdf11, Pkd1l1, Adamts15, Shisal1, Chrna4, Spats1, Zap70, Cd8b1, Tdp1, Tnfrsf11a, Mrpl51, Slc11a1,
Amotl1, Tspan33, KIAA1804, Pcdhgc3, Ociad2, Sptlc2, C1ORF159, Galnt17, Pdp1, Inhba, Matcap1, Fzd5, Actl9, Phactr2, Clmn, Slc12a8, Inpp5a, Synj2, Senp1, Ramp3, Grm1, Zfp423, Camk2d, Arhgef2, Slc44a2,
BOD1L1, Prkch, Ctif, Kdm3b, Cit, Ccdc28b, Akap10, Opn3, Myh13, Kcnj9, Scube2, Lrtm2, Rims2, Shisa6, Prss27, Dpy19l2, F13b, Gjc1, Sh3d19, Pou5f2, Fam110b, Nt5dc3, Rbms3, Epha2, Gtf2ird1,
Elmo1, Sema6a, Dhx35, Ier3, Snx29, Cdkl5, Gabrd, Epha8, Endou, Stmn4, C4ORF51, Epha1, Txnrd1, Bcl2l13, Dhx33, Slitrk3, Mrps28, Prc1, Rora, Hexim1, Hlf, Gkn2, Vav3, Tsg101, Lss,
Vangl1, Olr1, Gckr, Afap1, Rims3, Slc25a37, Adarb1, Cdkl1, Gpr12, Entrep1, Gpr153, Slc22a2, Clcnkb, SLCO1B3, Nherf1, Phactr4, Shank3, Pcdha5, Epn3, Eml1, Cacng4, Prdm6, Bok, Cenpp, Rell1,
Plin1, Rasgef1b, Tmem163, Ctrc, Il15ra, C8ORF76, Dixdc1, Nkd1, Rgs8, F2rl2, Wdr5b, Ntng1, Adamdec1, S100a4, Zmat4, Gba2, Kntc1, Tlcd4, C16ORF96, Ddah1, Spock3, Tnc, Tmem131, F2r, Gss,
Nrip3, Prkg2, Slc23a2, Gdpd5, Agfg1, Zfp804a, LHFP, Tsks, TP63, Wnk2, Megf9, Syt9, Adarb2, Kitl, Gfra4, Dipk1c, Tafa4, Rab37, Nfkb1, L1cam, Ttc19, Senp8, Myo1b, Angptl2, Creg1,
Shc3, Nfe2l3, Gngt2, Bcor, Cacnb2, Nfam1, Bace2, Pabir2, Plcb4, Eml3, Ifitm5, Sdk2, Grik1, Tiam1, Bpifb3, Nr3c1, Tnnt1, B4galt5, ZNF35, Ptpn3, Gpr4, Cacng5, Slc29a1, Spice1, Srgap1,
Grid2ip, Cavin4, Ccdc136, Rbm6, Adgra1, Acbd7, Shisa9, Sytl3, Fgd3, Nudt13, Cacna1g, Prkcd, C9ORF142, Rab4a, Ywhaq, Lhfpl2, Osbpl5, Tanc1, Kcna4, ZNF665, Chrnb2, Ankrd34c, Cnksr3, Necap2, Far2,
Avpi1

Down-regulated or lower (300):
A4galt, Aasdhppt, Accs, Ace, Acp6, Acrv1, Adcy3, Adgra3, ADH1C, Adra2c, Afdn, Akr1b1, Aldh16a1, Aldh4a1, Alkbh1, Ampd1, Ankrd28, Ankrd35, Ankrd6, Antxr1, Aox1, Ap3s2, Apoc2, Arhgap30, Ascc3,
Asphd2, Atf3, Atp6v0a4, Awat1, Bcr, Bltp3a, Bmp2k, Boc, C12ORF60, C12ORF71, C17ORF80, Cblc, Ccdc83, Ccrl2, Cdkn2c, Cep192, Chchd1, Chpt1, Chrna7, Clec12a, Clec1b, Clip4, Clpb, Clu, Cmtm7,
Cnr1, Cog5, Col6a1, Col6a2, Col7a1, Col9a2, Crh, Cripto, Csk, Ctdspl, Ctss, Cul7, Cwc15, Cyb5r1, Cyp24a1, Dapl1, Ddah2, Dennd3, Dgkb, Dgkq, Dip2c, Dkkl1, Dnase2a, Dner, Ecel1,
Eddm3b, Eid2b, Elovl2, Ephx1, Erap1, Etaa1, Etfb, Fads1, Fam76b, Fancg, Fbn1, Fbn2, Fbxo10, Fcrla, Fgd6, Fgf6, Fhad1, Fhl5, Fosl1, Fosl2, Fscn2, Fxyd1, Gab2, Gabra2, Gad1,
Gad2, Galnt1, Galnt2, Galnt7, Gfra2, Gga2, Gmds, Gmfb, Gng11, Gnpda2, Gns, Gpr171, Gpr45, Gpr85, Gpr87, Grem2, Grxcr2, Gspt2, Gsta3, Gtf2h2, Gucy2c, Hcn1, Hoxb1, Hpcal1, Hsd17b11,
Hspa14, Hspb8, Ido1, Ids, Ifit1, Igfbp6, Ilkap, Inpp5f, Ints8, Iqcb1, Iqsec3, Jpt2, Katnal2, Kcnip1, Kcnk13, Kctd8, Klhdc8b, Lair1, Lctl, Lifr, Lman2l, Lmbr1l, Lrrc58, Mapk15, Masp2,
Mdc1, Meis2, Mest, Mif, Mkln1, Mlc1, Mmp11, Mov10l1, Mrgprx3-ps, Mrpl35, N4bp1, Nagk, Neurl1a, Niban1, Nol7, Tec, Nrp2, Nsun6, Nuak1, Nudt16, Nynrin, Odad3, Onecut2, Pafah2, Parm1,
Patz1, Pcdha2, Pde3b, Pdgfd, Pdia3, Pdia4, Peli1, Pex11b, Pfdn4, Pfkfb3, Pigf, Pgrmc2, Pid1, Pigk, Pigp, Pigv, Pik3c2a, Pkd1l2, Pkig, Pnpla2, Pnrc2, Ppil1, Prkacb, Prkx, Psd,
Psme1, Ptk7, Rab3b, Rack1, Radil, Rapgef4, Rc3h1, Rcl1, Rev3l, Rftn1, Rfxank, Rgs10, Rimklb, Rnps1, Rpap1, Rpl35, Rpl37a, Rps10, Rps12, Rps19, Rragb, Rtl5, Rwdd2a, Sbds, Scg3,
Sfrp1, Sgpp1, Sgsm2, Sh3rf3, Sim1, Slamf9, Slc15a3, Rfc1, Slc26a6, Slc26a8, Slc30a3, Slc32a1, Slc33a1, Slc35d1, Slc5a3, Slc7a1, Slc7a5, Slc9a6, Slit2, Slitrk4, Smg5, Smyd3, Snx5, Spag1, Spef2,
Srgap3, Ssbp2, Ssbp3, Ssr1, St8sia4, Stard3nl, Stk32a, Stom, Stxbp5l, Suox, Surf4, Syce1, Syne2, Tada2a, Tap2, Terb1, Tex22, Tfap2b, Thtpa, Thumpd2, Tmem207, Tmem53, Tmem69, Tmem9b, Tmprss5,
Tnip3, Trp53i13, Ttll3, Ufsp1, Uso1, Usp16, Usp25, Utrn, Vangl2, Vat1l, Vkorc1, Vps26b, Xbp1, Xpr1, Yif1a, Zc3h12c, Zdhhc13, Zdhhc2, Zdhhc20, Zfc3h1, Zfp474, Zg16, ZNF208, ZNF623, ZNF773
